# cholesterol biosynthesis I

Organism: Homo sapiens
Source: Biocyc, Enrichment Map gene sets

Genes (12):
- SC5D (sterol-C5-desaturase)
- LSS (lanosterol synthase)
- EBP (EBP cholestenol delta-isomerase)
- KCNH7 (potassium voltage-gated channel subfamily H member 7)
- NSDHL (NAD(P) dependent 3-beta-hydroxysteroid dehydrogenase NSDHL)
- TM7SF2 (transmembrane 7 superfamily member 2)
- LBR (lamin B receptor)
- HSD17B7 (hydroxysteroid 17-beta dehydrogenase 7)
- FDFT1 (farnesyl-diphosphate farnesyltransferase 1)
- SQLE (squalene epoxidase)
- DHCR7 (7-dehydrocholesterol reductase)
- DHCR24 (24-dehydrocholesterol reductase)

Identifier: PWY66-341
